NABP1
Homo sapiens, miEAA, miRTarBase mature

microRNAs (43):
- hsa-miR-106a-5p
- hsa-miR-106b-5p
- hsa-miR-124-5p
- hsa-miR-1277-5p
- hsa-miR-1297
- hsa-miR-130a-3p
- hsa-miR-130b-3p
- hsa-miR-17-5p
- hsa-miR-190a-3p
- hsa-miR-20a-5p
- hsa-miR-20b-5p
- hsa-miR-26a-5p
- hsa-miR-26b-5p
- hsa-miR-301a-3p
- hsa-miR-301b-3p
- hsa-miR-3666
- hsa-miR-410-3p
- hsa-miR-4253
- hsa-miR-4255
- hsa-miR-4295
- hsa-miR-4436b-3p
- hsa-miR-4465
- hsa-miR-454-3p
- hsa-miR-4632-5p
- hsa-miR-4761-3p
- hsa-miR-5011-5p
- hsa-miR-519a-3p
- hsa-miR-519b-3p
- hsa-miR-519c-3p
- hsa-miR-519d-3p
- hsa-miR-526b-3p
- hsa-miR-548az-5p
- hsa-miR-548n
- hsa-miR-548t-5p
- hsa-miR-5692a
- hsa-miR-5697
- hsa-miR-595
- hsa-miR-6735-5p
- hsa-miR-6862-5p
- hsa-miR-6879-5p
- hsa-miR-7843-5p
- hsa-miR-93-5p
- hsa-miR-95-5p
